Organism: Rattus norvegicus
Source: Gene Ontology annotations
Aspect: biological process
Evidence codes: IDA direct assay; IEA electronic annotation; IMP mutant phenotype; ISO sequence orthology; ISS sequence or structural similarity

Genes annotated directly (8):
- Abcb11 (ATP binding cassette subfamily B member 11): involved in, IMP PMID:15901796; IMP PMID:18245269; ISS; ISO
- Syt1 (synaptotagmin 1): involved in, IMP PMID:35914553
- Slco1b2 (solute carrier organic anion transporter family member 1B2): acts upstream of or within, ISO
- Slc37a3 (solute carrier family 37, member 3): involved in, IEA; ISO
- Abca3 (ATP binding cassette subfamily A member 3): involved in, ISS; IEA; ISO
- Abcc2 (ATP binding cassette subfamily C member 2): involved in, IMP PMID:10220572; ISO
- Abcc6 (ATP binding cassette subfamily C member 6): involved in, IDA PMID:10692506
- Slc19a1 (solute carrier family 19 member 1): involved in, IMP (has target start location cerebrospinal fluid; has target end location choroid plexus epithelial cell) PMID:21737571

Genes annotated directly: involved in, ISO (6):
- Slc47a1 (solute carrier family 47 member 1)
- Atraid (all-trans retinoic acid-induced differentiation factor)
- Cdc50a (cell division cycle 50 P4-ATPase accessory subunit A)
- Abcc3 (ATP binding cassette subfamily C member 3)
- Abca8 (ATP binding cassette subfamily A member 8)
- Atp8b1 (ATPase phospholipid transporting 8B1)

Shown not to apply (1):
- Abcb4 (ATP binding cassette subfamily B member 4): involved in, ISO

GO term: xenobiotic transmembrane transport
The process in which a xenobiotic, a compound foreign to the organism exposed to it, is transported across a membrane. It may be synthesized by another organism (like ampicilin) or it can be a synthetic chemical.
Identifier: GO:0006855
Synonyms: drug membrane transport
Parent terms: is a xenobiotic transport; is a transmembrane transport
